Organism: Gallus gallus
Source: miEAA, miRBase Cluster precursor

microRNAs (2):
gga-mir-1788 gga-mir-375

microRNA set: chr7 22469940 22479404
